Organism: Gallus gallus
Source: Gene Ontology annotations
Aspect: biological process
Evidence codes: IEA electronic annotation

Genes annotated directly (1):
- COBL (cordon-bleu WH2 repeat protein): involved in, IEA

GO term: collateral sprouting in absence of injury
The process in which outgrowths develop from the axons of intact undamaged neurons.
Identifier: GO:0048669
Parent terms: is a collateral sprouting
